Organism: Homo sapiens
Source: miEAA, TAM Function precursor

microRNAs (4):
- hsa-mir-143
- hsa-mir-122
- hsa-mir-574
- hsa-mir-29c

microRNA set: Stress Response
